Disease: Holoprosencephaly 13, X-linked
Species: Danio rerio
Database: Alliance of Genome Resources disease annotations
Description: A holoprosencephaly characterized by midline developmental defects that mainly affect the brain and craniofacial structure that has material basis in heterozygous mutation in the STAG2 gene on chromosome Xq25.
Identifier: DOID:0060954
Synonyms: Holoprosencephaly 13; HPE13
Parent terms: is a X-linked dominant disease; is a X-linked recessive disease; is a holoprosencephaly
Evidence codes: IEA electronic annotation

Associated genes (2):
- stag2a (STAG2 cohesin complex component a): implicated via orthology, IEA based on STAG2 (Hsa)
- stag2b (STAG2 cohesin complex component b): implicated via orthology, IEA based on STAG2 (Hsa)
